# mRNA guanylyltransferase activity

Organism: Candida albicans SC5314
Source: Gene Ontology annotations
Aspect: molecular function
Evidence codes: IBA biological aspect of ancestor; IDA direct assay; IGI genetic interaction

Catalysis of the reaction: GTP + (5')pp-Pur-mRNA = diphosphate + G(5')ppp-Pur-mRNA; G(5')ppp-Pur-mRNA is mRNA containing a guanosine residue linked 5' through three phosphates to the 5' position of the terminal residue.

Genes annotated directly (1):
- CGT1 (mRNA guanylyltransferase): enables, IDA PMID:8828219; IDA PMID:11035009; IDA PMID:10572165; IGI with SGD:S000003098 PMID:8828219; 1 more

Identifier: GO:0004484
Synonyms: GTP:mRNA guanylyltransferase activity
Parent terms: is a RNA guanylyltransferase activity
